Organism: Sus scrofa
Source: Gene Ontology annotations
Aspect: biological process
Evidence codes: IEA electronic annotation

Genes annotated directly (1):
- RTEL1 (regulator of telomere elongation helicase 1): involved in, IEA

GO term: DNA strand displacement
The rejection of the broken 3' single-strand DNA molecule that formed heteroduplex DNA with its complement in an intact duplex DNA. The Watson-Crick base pairing in the original duplex is restored. The rejected 3' single-strand DNA molecule reanneals with its original complement to reform two intact duplex molecules.
Identifier: GO:0000732
Synonyms: strand displacement
Parent terms: is a DNA metabolic process; part of DNA recombination
